# heparan sulfate N-acetylglucosaminyltransferase activity

Organism: Mus musculus
Source: Gene Ontology annotations
Aspect: molecular function
Evidence codes: IC inferred by curator

Catalysis of the reaction: UDP-N-acetyl-D-glucosamine + heparan sulfate = UDP + (N-acetyl-D-glucosaminyl)-heparan sulfate.

Genes annotated directly (1):
- Ext2 (exostosin glycosyltransferase 2): enables, IC PMID:10639137

Identifier: GO:0042328
Synonyms: heparan sulphate N-acetylglucosaminyltransferase activity
Parent terms: is a acetylglucosaminyltransferase activity
